Organism: Homo sapiens
Source: DisGeNET, all sources
Class: Disease or Syndrome

Score below 0.1, mostly text-mined (15):
PROC, PC, CD36, DNAH5, GP9, ITGA2B, PCBD1, PLA2G1B, PLA2G2A, PROS1, PLA2G6, HPSE, DNAI1, SAMD9, DNAAF3

Disease: Neonatal thrombocytopenia (disorder)
UMLS: C0221028
